# sphingosine kinase activity

Organism: Bos taurus
Source: Gene Ontology annotations
Aspect: molecular function
Evidence codes: IEA electronic annotation

Catalysis of the reaction: a sphingoid base + ATP = a sphingoid 1-phosphate + ADP + H+.

Genes annotated directly (2):
- SPHK2 (sphingosine kinase 2): enables, IEA
- SPHK1 (sphingosine kinase 1): enables, IEA

Identifier: GO:0008481
Parent terms: is a lipid kinase activity; is a phosphotransferase activity, alcohol group as acceptor
